EIF3C
Homo sapiens, Harmonizome dataset NURSA Protein-Protein Interactions

eukaryotic translation initiation factor 3, subunit C.  (NCBI Entrez Gene Database, 8663)

Link: http://www.ncbi.nlm.nih.gov/gene/8663
Set type: interacting protein
Association: protein-protein associations by co-occurrence of proteins in complexes recovered using IP-MS
Measurement: protein complex by immuno-precipitation followed by mass spectrometry

Genes (12):
RAD51 DNAH5 UBQLN4 HECTD3 CDC73 RYR2 EIF3B SEC31A EIF3L ERICH3 MGA KNL1
